Compound: Isotretinoin
Species: Homo sapiens
Database: DSigDB
Evidence: approved drug, PubChem bioassay activity

Targets (22):
- BRCA1 (BRCA1 DNA repair associated)
- CFTR (CF transmembrane conductance regulator): IC50_CF 0.64 uM
- NR1H4 (nuclear receptor subfamily 1 group H member 4): Potency 49.11 uM; Ratio Potency (uM) 49.11 uM
- THRB (thyroid hormone receptor beta): Potency 22.3872 uM; Potency 28.1838 uM
- MDM4 (MDM4 regulator of p53)
- HTR2B (5-hydroxytryptamine receptor 2B): IC50 0.848 uM
- ADORA3 (adenosine A3 receptor): IC50 4.169 uM
- MAPK14 (mitogen-activated protein kinase 14): IC50 2.529 uM
- AR (androgen receptor): Potency 48.7059 uM
- ABCB1 (ATP binding cassette subfamily B member 1)
- PLA2G7 (phospholipase A2 group VII)
- ESR1 (estrogen receptor 1): ER Potency (uM) 0.0434092 uM; Potency 0.2441 uM
- NR5A1 (nuclear receptor subfamily 5 group A member 1)
- MDM2 (MDM2 proto-oncogene)
- MAPK1 (mitogen-activated protein kinase 1): IC50 0.462 uM
- RARB (retinoic acid receptor beta)
- NR0B1 (nuclear receptor subfamily 0 group B member 1)
- ADRA2B (adrenoceptor alpha 2B): IC50 6.612 uM
- BARD1 (BRCA1 associated RING domain 1)
- VDR (vitamin D receptor): Potency 50.1187 uM
- PPARG (peroxisome proliferator activated receptor gamma): Ratio Potency (uM) 0.334583 uM
- TDP1 (tyrosyl-DNA phosphodiesterase 1): Potency 23.1093 uM
